Organism: Homo sapiens
Source: Harmonizome dataset DISEASES Text-mining Gene-Disease Association Evidence Scores
Set type: disease
Association: gene-disease associations from automated text-mining of biomedical literature
Measurement: association by text-mining

Genes (12):
- CBLIF (cobalamin binding intrinsic factor)
- CD68 (CD68 molecule)
- FUT4 (fucosyltransferase 4)
- SPP1 (secreted phosphoprotein 1)
- PRTN3 (proteinase 3)
- LYZ (lysozyme)
- NOTCH1 (notch receptor 1)
- GAST (gastrin)
- ATP12A (ATPase H+/K+ transporting non-gastric alpha2 subunit)
- ATP4A (ATPase H+/K+ transporting subunit alpha)
- F8 (coagulation factor VIII)
- PCNA (proliferating cell nuclear antigen)

Gene set: granulomatous gastritis
